Organism: Homo sapiens
Source: Harmonizome dataset Biocarta Pathways
Set type: pathway
Association: protein-pathway associations from curated pathways
Measurement: association by literature curation

Genes (11):
- IL22RA2 (interleukin 22 receptor subunit alpha 2)
- TYK2 (tyrosine kinase 2)
- SOCS3 (suppressor of cytokine signaling 3)
- IL10RA (interleukin 10 receptor subunit alpha)
- STAT5B (signal transducer and activator of transcription 5B)
- JAK1 (Janus kinase 1)
- STAT1 (signal transducer and activator of transcription 1)
- STAT3 (signal transducer and activator of transcription 3)
- STAT5A (signal transducer and activator of transcription 5A)
- IL22RA1 (interleukin 22 receptor subunit alpha 1)
- IL22 (interleukin 22)

Set: il22 soluble receptor signaling pathway
Link: http://cgap.nci.nih.gov/Pathways/BioCarta/h_il22bppathway
